# eukaryotic translation initiation factor 2 complex

Organism: Dictyostelium discoideum
Source: Gene Ontology annotations
Aspect: cellular component
Evidence codes: IBA biological aspect of ancestor; ISS sequence or structural similarity

Complex of three heterogeneous polypeptide chains, that form a ternary complex with initiator methionyl-tRNA and GTP. This ternary complex binds to free 40S subunit, which subsequently binds the 5' end of mRNA.

Genes annotated directly (5):
- DDB_G0280801 (hypothetical protein): part of, IBA
- eIF2s1 (eIF-2 alpha): part of, ISS; IBA; ISS PMID:31836389
- eIF2a (eukaryotic translation initiation factor 2A): part of, IBA
- eIF2s2 (eIF-3 beta): part of, ISS; IBA; ISS PMID:31836389
- eif2G (translation initiation factor 2 gamma): part of, ISS; IBA; ISS PMID:31836389

Identifier: GO:0005850
Synonyms: eIF-2; eIF2
Parent terms: is a protein-containing complex; part of cytoplasm
